Organism: Homo sapiens
Source: DSigDB
Evidence: Therapeutic Target Database

Inhibitor (13):
CHRM2 CHRM1 CHRM5 CHRM4 DRD5 ADRA1D DRD3 HTR2A CHRM3 ADRA1B DRD1 DRD4 ADRA1A

Compound: ISOCLOZAPINE
